microRNA set: leukotriene transport (GO:0071716)
Species: Homo sapiens
Database: miEAA, GO Annotations indirect mature

microRNAs (99):
- hsa-miR-4299
- hsa-miR-3924
- hsa-miR-4773
- hsa-miR-192-5p
- hsa-miR-7111-5p
- hsa-miR-765
- hsa-miR-300
- hsa-miR-381-3p
- hsa-miR-345-5p
- hsa-miR-15b-5p
- hsa-miR-214-3p
- hsa-miR-424-5p
- hsa-miR-197-3p
- hsa-miR-5698
- hsa-miR-8064
- hsa-miR-329-3p
- hsa-miR-6081
- hsa-miR-145-5p
- hsa-miR-324-5p
- hsa-let-7a-3p
- hsa-miR-6870-5p
- hsa-miR-5703
- hsa-miR-4666a-3p
- hsa-miR-4447
- hsa-miR-98-5p
- hsa-miR-335-5p
- hsa-miR-541-3p
- hsa-let-7b-3p
- hsa-miR-92a-2-5p
- hsa-miR-15a-5p
- hsa-miR-4434
- hsa-miR-4531
- hsa-miR-1825
- hsa-miR-7853-5p
- hsa-miR-105-5p
- hsa-miR-361-3p
- hsa-miR-23b-3p
- hsa-miR-5582-3p
- hsa-miR-1275
- hsa-miR-339-5p
- hsa-miR-9-5p
- hsa-miR-3180-5p
- hsa-miR-3191-5p
- hsa-miR-615-3p
- hsa-miR-4665-5p
- hsa-let-7f-1-3p
- hsa-miR-155-5p
- hsa-miR-7106-5p
- hsa-miR-625-5p
- hsa-miR-3941
- hsa-miR-6764-3p
- hsa-miR-6824-3p
- hsa-miR-7-2-3p
- hsa-miR-7-1-3p
- hsa-miR-224-5p
- hsa-miR-654-5p
- hsa-miR-4739
- hsa-miR-4516
- hsa-miR-6769a-5p
- hsa-miR-124-3p
- hsa-miR-761
- hsa-miR-6165
- hsa-miR-199b-5p
- hsa-miR-1323
- hsa-miR-326
- hsa-miR-6769b-5p
- hsa-miR-362-3p
- hsa-miR-4456
- hsa-miR-4525
- hsa-miR-330-5p
- hsa-miR-524-5p
- hsa-miR-520d-5p
- hsa-miR-5010-5p
- hsa-miR-603
- hsa-miR-518c-5p
- hsa-miR-7-5p
- hsa-miR-199a-5p
- hsa-miR-7978
- hsa-miR-8485
- hsa-miR-548o-3p
- hsa-miR-4723-5p
- hsa-miR-16-5p
- hsa-miR-548q
- hsa-miR-1277-5p
- hsa-let-7b-5p
- hsa-miR-195-5p
- hsa-miR-6838-5p
- hsa-miR-125b-5p
- hsa-miR-1291
- hsa-miR-490-3p
- hsa-miR-1-3p
- hsa-miR-4472
- hsa-miR-98-3p
- hsa-miR-5195-3p
- hsa-miR-497-5p
- hsa-miR-134-5p
- hsa-miR-3619-5p
- hsa-miR-183-5p
- hsa-miR-6825-5p
